Mucin-5AC messenger RNA (MUC5AC mRNA)
Therapeutic Target Database, clinical trial target

Gene: MUC5AC
Synonyms: MUC-5AC (mRNA); Gastric mucin (mRNA); Major airway glycoprotein (mRNA); Mucin-5 subtype AC, tracheobronchial (mRNA); Tracheobronchial mucin (mRNA); TBM (mRNA)
Class: mRNA target
Function: Gel-forming glycoprotein of gastric and respiratory tract epithelia that protects the mucosa from infection and chemical damage by binding to inhaled microorganisms and particles that are subsequently removed by the mucociliary system (PubMed:14535999, PubMed:14718370). Interacts with H.pylori in the gastric epithelium, Barrett's esophagus as well as in gastric metaplasia of the duodenum (GMD) (PubMed:14535999). {ECO:0000269|PubMed:14535999, ECO:0000303|PubMed:14535999, ECO:0000303|PubMed:14718370}.

Drugs by highest clinical status
Phase 1: ARO-MUC5AC
